oocyte septum formation variant WBPhenotype:0001810
Caenorhabditis elegans, WormEnrichr library Phenotypes WormBase 2018

Set type: genes associated with a phenotype

Genes (167):
cul-2, spin-2, ect-2, R186.3, Y54F10AR.1, sec-61.A, timm-23, eef-1G, ykt-6, lin-3, ZK686.3, ndub-10, emb-9, Y73B3A.18, noca-1, kin-18, hmgs-1, arf-1, rnr-2, rpn-2, unc-45, F10E7.3, air-1, ttr-14, ostd-1,
atp-3, ify-1, ccf-1, zmp-2, F21D5.7, hsp-90, rpt-3, R186.8, lgc-46, aco-2, mfsd-13.2, pat-10, perm-5, let-754, pat-3, pbs-3, ppk-1, cgh-1, nmt-1, copg-1, vha-8, ggtb-1, vha-2, copb-2, vha-19,
kin-19, tpxl-1, tkr-3, acs-1, pab-1, thoc-2, vha-16, K10F12.6, tbg-1, plk-1, pbs-7, tat-5, F49C12.12, nsf-1, sar-1, pes-8, F59C6.12, sec-24.1, apb-1, dyn-1, sca-1, let-765, kdp-1, vha-1, rbx-2,
spcs-2, E03H4.8, dlc-1, wee-1.3, E02H9.3, mat-3, dgtr-1, copa-1, ipgm-1, vha-13, cyk-4, rog-1, copd-1, sec-16A.1, sec-23, mpk-1, nmy-2, let-526, plc-1, szy-4, mrg-1, act-4, srpa-68, hmgr-1, hsp-1,
osgn-1, rpn-3, agef-1, snap-29, rpn-1, vha-17, rho-1, atp-1, atp-4, orai-1, stt-3, spcs-3, algn-2, gld-3, syx-4, pqn-80, snap-1, F15D3.4, smgl-1, atx-2, rmd-1, dut-1, gna-2, vha-4, vha-14,
eef-2, rpt-5, oops-1, copz-1, perm-1, vha-9, pbs-4, C49A9.9, fdps-1, efr-3, itr-1, cdk-1, sec-12, tln-1, evl-20, vha-10, use-1, copb-1, uri-1, cul-5, sly-1, pas-3, rpl-7A, puf-3, T01C3.11,
pbs-6, mup-2, pas-6, T02H6.3, rpt-1, pat-4, plc-3, rpt-4, cyk-3, lin-45, C02F5.12, atad-3, rab-1, puf-11, atp-2, fars-1, hrpr-1
